Organism: Homo sapiens
Source: Enrichr library PFOCR Pathways 2023
Set type: genes read from a pathway figure of a published paper
Resource: https://pfocr.wikipathways.org/

Genes (14):
XIAP PTEN DEPTOR RHEB GSK3B TSC2 EIF4E TBC1D7 MTHFD2 RICTOR MTOR MLST8 CAD PLP2

Gene list: PMC7603200 F2
Study: PMC7603200
